# resistance to chemicals: decreased (palmitoleic acid)

Organism: Saccharomyces cerevisiae S288C
Source: Saccharomyces Genome Database phenotype annotations

Genes whose perturbation gives this phenotype (126):
- RHO1 (Rho family GTPase RHO1): conditional, classical genetics, permissive temperature (30°C), completely inhibited growth; growth of rho1-2, a weaker class-A allele is partially inhibited; less  PMID:23071506
- HTZ1 (histone H2AZ): null, systematic mutation set, growth inhibited by both palmitoleic acid and oleic acid PMID:23071506
- PKC1 (protein kinase C): null, classical genetics, high osmolarity medium, growth inhibited by palmitoleic acid while it is stimulated by oleic acid; oleic acid reverses palmi PMID:23071506
- NFU1 (Nfu1p): null, systematic mutation set, growth inhibited by palmitoleic acid while it is unaffected by oleic acid PMID:23071506
- BRO1 (Bro1p): null, systematic mutation set, growth inhibited by both palmitoleic acid and oleic acid PMID:23071506
- RSC1 (RSC subunit protein RSC1): null, systematic mutation set, growth inhibited by palmitoleic acid while it is unaffected by oleic acid PMID:23071506
- FBP26 (fructose-2,6-bisphosphatase): null, systematic mutation set, growth inhibited by palmitoleic acid while it is unaffected by oleic acid PMID:23071506
- RAD6 (E2 ubiquitin-conjugating protein RAD6): null, systematic mutation set, growth inhibited by both palmitoleic acid and oleic acid PMID:23071506
- POX1 (acyl-CoA oxidase): null, systematic mutation set, growth inhibited by palmitoleic acid while it is unaffected by oleic acid PMID:23071506
- ECI1 (dodecenoyl-CoA isomerase): null, systematic mutation set, growth inhibited by palmitoleic acid while it is unaffected by oleic acid PMID:23071506
- SWD3 (Swd3p): null, systematic mutation set, growth inhibited by both palmitoleic acid and oleic acid PMID:23071506
- AIM11 (Aim11p): null, systematic mutation set, growth inhibited by palmitoleic acid while it is stimulated by oleic acid PMID:23071506
- YHI9 (Yhi9p): null, systematic mutation set, growth inhibited by palmitoleic acid while it is unaffected by oleic acid PMID:23071506
- IMP21 (Imp21p): null, systematic mutation set, growth inhibited by palmitoleic acid while it is unaffected by oleic acid PMID:23071506
- AIM26 (Aim26p): null, systematic mutation set, growth inhibited by both palmitoleic acid and oleic acid PMID:23071506
- AIM19 (Aim19p): null, systematic mutation set, growth inhibited by palmitoleic acid while it is unaffected by oleic acid PMID:23071506
- PDE2 (3',5'-cyclic-nucleotide phosphodiesterase PDE2): null, systematic mutation set, growth inhibited by both palmitoleic acid and oleic acid PMID:23071506
- GAL11 (Gal11p): null, systematic mutation set, growth inhibited by both palmitoleic acid and oleic acid PMID:23071506
- PLC1 (phosphatidylinositol phospholipase C): null, systematic mutation set, growth inhibited by palmitoleic acid while it is unaffected by oleic acid PMID:23071506
- GEP4 (phosphatidylglycerophosphatase): null, systematic mutation set, growth inhibited by both palmitoleic acid and oleic acid PMID:23071506
- ARD1 (peptide alpha-N-acetyltransferase complex A subunit ARD1): null, systematic mutation set, growth inhibited by palmitoleic acid while it is unaffected by oleic acid PMID:23071506
- GUP1 (O-acyltransferase): null, systematic mutation set, growth inhibited by both palmitoleic acid and oleic acid PMID:23071506
- SEC28 (coatomer subunit epsilon): null, systematic mutation set, growth inhibited by both palmitoleic acid and oleic acid PMID:23071506
- DOA4 (ubiquitin-specific protease DOA4): null, systematic mutation set, growth inhibited by both palmitoleic acid and oleic acid PMID:23071506
- PPE1 (phosphoprotein phosphatase methylesterase 1): null, systematic mutation set, growth inhibited by both palmitoleic acid and oleic acid PMID:23071506
- SLT2 (mitogen-activated serine/threonine-protein kinase SLT2): null, systematic mutation set, growth inhibited by palmitoleic acid while it is unaffected by oleic acid PMID:23071506
- IXR1 (DNA-binding transcription repressor IXR1): null, systematic mutation set, growth inhibited by both palmitoleic acid and oleic acid PMID:23071506
- SIT4 (type 2A-related serine/threonine-protein phosphatase SIT4): null, systematic mutation set, growth inhibited by both palmitoleic acid and oleic acid PMID:23071506
- ADR1 (DNA-binding transcription factor ADR1): null, systematic mutation set, growth inhibited by both palmitoleic acid and oleic acid PMID:23071506
- VAN1 (Van1p): null, systematic mutation set, growth inhibited by both palmitoleic acid and oleic acid PMID:23071506
- PEX13 (peroxin PEX13): null, systematic mutation set, growth inhibited by both palmitoleic acid and oleic acid PMID:23071506
- TUS1 (Rho family guanine nucleotide exchange factor TUS1): null, systematic mutation set, growth inhibited by palmitoleic acid while it is stimulated by oleic acid PMID:23071506
- PEX6 (AAA family ATPase peroxin 6): null, systematic mutation set, growth inhibited by both palmitoleic acid and oleic acid PMID:23071506
- PHB2 (prohibitin subunit PHB2): null, systematic mutation set, growth inhibited by palmitoleic acid while it is unaffected by oleic acid PMID:23071506
- GET2 (GET complex subunit GET2): null, systematic mutation set, growth inhibited by both palmitoleic acid and oleic acid PMID:23071506
- YIL102C (uncharacterized protein): null, systematic mutation set, growth inhibited by both palmitoleic acid and oleic acid PMID:23071506
- NUM1 (Num1p): null, systematic mutation set, growth inhibited by palmitoleic acid while it is unaffected by oleic acid PMID:23071506
- PAC11 (dynein intermediate chain): null, systematic mutation set, growth inhibited by palmitoleic acid while it is unaffected by oleic acid PMID:23071506
- CVM2 (Cvm2p): null, systematic mutation set, growth inhibited by both palmitoleic acid and oleic acid PMID:23071506
- ERG6 (sterol 24-C-methyltransferase): null, systematic mutation set, growth inhibited by both palmitoleic acid and oleic acid PMID:23071506
- HNT3 (DNA 5'-adenosine monophosphate hydrolase): null, systematic mutation set, growth inhibited by palmitoleic acid while it is unaffected by oleic acid PMID:23071506
- AKR1 (palmitoyltransferase AKR1): null, systematic mutation set, growth inhibited by both palmitoleic acid and oleic acid PMID:23071506
- PFK2 (6-phosphofructokinase subunit beta): null, systematic mutation set, growth inhibited by both palmitoleic acid and oleic acid PMID:23071506
- PEX12 (ubiquitin-protein ligase peroxin 12): null, systematic mutation set, growth inhibited by both palmitoleic acid and oleic acid PMID:23071506
- HOF1 (formin-binding protein HOF1): null, systematic mutation set, growth inhibited by both palmitoleic acid and oleic acid PMID:23071506
- LGE1 (Lge1p): null, systematic mutation set, growth inhibited by both palmitoleic acid and oleic acid PMID:23071506
- STE3 (Ste3p): null, systematic mutation set, growth inhibited by palmitoleic acid while it is unaffected by oleic acid PMID:23071506
- YDR215C (uncharacterized protein): null, systematic mutation set, growth inhibited by palmitoleic acid while it is unaffected by oleic acid PMID:23071506
- ADH1 (alcohol dehydrogenase ADH1): null, systematic mutation set, growth inhibited by palmitoleic acid while it is unaffected by oleic acid PMID:23071506
- MAC1 (Mac1p): null, systematic mutation set, growth inhibited by palmitoleic acid while it is stimulated by oleic acid PMID:23071506
- POT1 (acetyl-CoA C-acyltransferase): null, systematic mutation set, growth inhibited by both palmitoleic acid and oleic acid PMID:23071506
- BEM1 (phosphatidylinositol-3-phosphate-binding protein BEM1): null, systematic mutation set, growth inhibited by both palmitoleic acid and oleic acid PMID:23071506
- YGL152C: null, systematic mutation set, growth inhibited by both palmitoleic acid and oleic acid PMID:23071506
- PEX19 (Pex19p): null, systematic mutation set, growth inhibited by both palmitoleic acid and oleic acid PMID:23071506
- VRP1 (Vrp1p): null, systematic mutation set, growth inhibited by palmitoleic acid while it is stimulated by oleic acid PMID:23071506
- PEX7 (Pex7p): null, systematic mutation set, growth inhibited by both palmitoleic acid and oleic acid PMID:23071506
- BCK1 (mitogen-activated protein kinase kinase kinase BCK1): null, systematic mutation set, growth inhibited by palmitoleic acid while it is stimulated by oleic acid PMID:23071506
- PIP2 (oleate-activated transcription factor PIP2): null, systematic mutation set, growth inhibited by both palmitoleic acid and oleic acid PMID:23071506
- ATP11 (Atp11p): null, systematic mutation set, growth inhibited by palmitoleic acid while it is unaffected by oleic acid PMID:23071506
- JNM1 (Jnm1p): null, systematic mutation set, growth inhibited by palmitoleic acid while it is unaffected by oleic acid PMID:23071506
- UBI4 (ubiquitin): null, systematic mutation set, growth inhibited by both palmitoleic acid and oleic acid PMID:23071506
- CIK1 (Cik1p): null, systematic mutation set, growth inhibited by both palmitoleic acid and oleic acid PMID:23071506
- CLB4 (B-type cyclin CLB4): null, systematic mutation set, growth inhibited by both palmitoleic acid and oleic acid PMID:23071506
- DYN2 (dynein light chain): null, systematic mutation set, growth inhibited by palmitoleic acid while it is unaffected by oleic acid PMID:23071506
- PEX22 (ubiquitin-protein transferase activating protein PEX22): null, systematic mutation set, growth inhibited by both palmitoleic acid and oleic acid PMID:23071506
- DFP4 (DUP240 family protein): null, systematic mutation set, growth inhibited by palmitoleic acid while it is unaffected by oleic acid PMID:23071506
- YKE2 (tubulin-binding prefolding complex subunit YKE2): null, systematic mutation set, growth inhibited by both palmitoleic acid and oleic acid PMID:23071506
- PEX15 (Pex15p): null, systematic mutation set, growth inhibited by both palmitoleic acid and oleic acid PMID:23071506
- VPS24 (ESCRT-III subunit protein VPS24): null, systematic mutation set, growth inhibited by both palmitoleic acid and oleic acid PMID:23071506
- MTM1 (Mtm1p): null, systematic mutation set, growth inhibited by palmitoleic acid while it is unaffected by oleic acid PMID:23071506
- LDB7 (Ldb7p): null, systematic mutation set, growth inhibited by palmitoleic acid while it is unaffected by oleic acid PMID:23071506
- ERG2 (C-8 sterol isomerase ERG2): null, systematic mutation set, growth inhibited by both palmitoleic acid and oleic acid PMID:23071506
- HXT4 (hexose transporter HXT4): null, systematic mutation set, growth inhibited by both palmitoleic acid and oleic acid PMID:23071506
- KRE6 (beta-glucan synthesis-associated protein KRE6): null, systematic mutation set, growth inhibited by palmitoleic acid while it is unaffected by oleic acid PMID:23071506
- BRE1 (E3 ubiquitin-protein ligase BRE1): null, systematic mutation set, growth inhibited by palmitoleic acid while it is unaffected by oleic acid PMID:23071506
- VAM7 (Vam7p): null, systematic mutation set, growth inhibited by both palmitoleic acid and oleic acid PMID:23071506
- SPT8 (SAGA complex subunit SPT8): null, systematic mutation set, growth inhibited by both palmitoleic acid and oleic acid PMID:23071506
- PEX3 (Pex3p): null, systematic mutation set, growth inhibited by both palmitoleic acid and oleic acid PMID:23071506
- SCP160 (Scp160p): null, systematic mutation set, growth inhibited by palmitoleic acid while it is unaffected by oleic acid PMID:23071506
- ECM33 (Ecm33p): null, systematic mutation set, growth inhibited by both palmitoleic acid and oleic acid PMID:23071506
- APP1 (phosphatidate phosphatase APP1): null, systematic mutation set, growth inhibited by palmitoleic acid while it is unaffected by oleic acid PMID:23071506
- PEX25 (Pex25p): null, systematic mutation set, growth inhibited by both palmitoleic acid and oleic acid PMID:23071506
- SLI15 (Sli15p): null, systematic mutation set, growth inhibited by both palmitoleic acid and oleic acid PMID:23071506
- KSP1 (putative serine/threonine protein kinase KSP1): null, systematic mutation set, growth inhibited by both palmitoleic acid and oleic acid PMID:23071506
- PEX8 (Pex8p): null, systematic mutation set, growth inhibited by both palmitoleic acid and oleic acid PMID:23071506
- PEX10 (ubiquitin-protein ligase peroxin 10): null, systematic mutation set, growth inhibited by both palmitoleic acid and oleic acid PMID:23071506
- ARP8 (Arp8p): null, systematic mutation set, growth inhibited by palmitoleic acid while it is unaffected by oleic acid PMID:23071506
- ZEO1 (Zeo1p): null, systematic mutation set, growth inhibited by palmitoleic acid while it is unaffected by oleic acid PMID:23071506
- SPF1 (ion-transporting P-type ATPase SPF1): null, systematic mutation set, growth inhibited by both palmitoleic acid and oleic acid PMID:23071506
- VPS65 (Dubious open reading frame; unlikely to encode a functional protein, based on available experimental and comparative sequence data; not conserved in closely related Saccharomyces species; 75% of ORF overlaps the verified gene SFH1; deletion causes a vacuolar protein sorting defect and blocks anaerobic growth): null, systematic mutation set, growth inhibited by palmitoleic acid while it is unaffected by oleic acid PMID:23071506
- PEX1 (AAA family ATPase peroxin 1): null, systematic mutation set, growth inhibited by both palmitoleic acid and oleic acid PMID:23071506
- SNF1 (AMP-activated serine/threonine-protein kinase catalytic subunit SNF1): null, systematic mutation set, growth inhibited by palmitoleic acid while it is unaffected by oleic acid PMID:23071506
- TUP1 (chromatin-silencing transcriptional regulator TUP1): null, systematic mutation set, growth inhibited by palmitoleic acid while it is unaffected by oleic acid PMID:23071506
- FOX2 (bifunctional hydroxyacyl-CoA dehydrogenase/enoyl-CoA hydratase FOX2): null, systematic mutation set, growth inhibited by palmitoleic acid while it is unaffected by oleic acid PMID:23071506
- OAF1 (oleate-activated transcription factor OAF1): null, systematic mutation set, growth inhibited by both palmitoleic acid and oleic acid PMID:23071506
- KCS1 (inositol polyphosphate kinase KCS1): null, systematic mutation set, growth inhibited by both palmitoleic acid and oleic acid PMID:23071506
- SHR5 (Shr5p): null, systematic mutation set, growth inhibited by palmitoleic acid while it is unaffected by oleic acid PMID:23071506
- TDA3 (Tda3p): null, systematic mutation set, growth inhibited by palmitoleic acid while it is stimulated by oleic acid PMID:23071506
- ARP5 (actin-related protein ARP5): null, systematic mutation set, growth inhibited by palmitoleic acid while it is unaffected by oleic acid PMID:23071506
- SSD1 (mRNA-binding translational repressor SSD1): null, systematic mutation set, growth inhibited by both palmitoleic acid and oleic acid PMID:23071506
- MRPL10 (mitochondrial 54S ribosomal protein uL15m MRPL10): null, systematic mutation set, growth inhibited by palmitoleic acid while it is unaffected by oleic acid PMID:23071506
- RVS161 (amphiphysin-like protein RVS161): null, systematic mutation set, growth inhibited by palmitoleic acid while it is unaffected by oleic acid PMID:23071506
- YDR417C: null, systematic mutation set, growth inhibited by both palmitoleic acid and oleic acid PMID:23071506
- SWI6 (transcriptional regulator SWI6): null, systematic mutation set, growth inhibited by both palmitoleic acid and oleic acid PMID:23071506
- DOA1 (Doa1p): null, systematic mutation set, growth inhibited by both palmitoleic acid and oleic acid PMID:23071506
- PRE9 (proteasome core particle subunit alpha 3): null, systematic mutation set, growth inhibited by palmitoleic acid while it is unaffected by oleic acid PMID:23071506
- PEX4 (E2 ubiquitin-protein ligase peroxin 4): null, systematic mutation set, growth inhibited by both palmitoleic acid and oleic acid PMID:23071506
- STE11 (mitogen-activated protein kinase kinase kinase STE11): null, classical genetics, in contrast to systematic results growth is inhibited by palmitoleic acid while it is unaffected by  PMID:23071506; null, systematic mutation set, growth inhibited by both palmitoleic acid and oleic acid PMID:23071506
- OPT1 (oligopeptide transporter OPT1): null, systematic mutation set, growth inhibited by both palmitoleic acid and oleic acid PMID:23071506
- HHY1 (Hhy1p): null, systematic mutation set, growth inhibited by both palmitoleic acid and oleic acid PMID:23071506
- ARP1 (actin-related protein 1): null, systematic mutation set, growth inhibited by both palmitoleic acid and oleic acid PMID:23071506
- SAC1 (phosphatidylinositol-3-phosphatase SAC1): null, systematic mutation set, growth inhibited by both palmitoleic acid and oleic acid PMID:23071506
- BST1 (Bst1p): null, systematic mutation set, growth inhibited by palmitoleic acid while it is unaffected by oleic acid PMID:23071506
- DYN3 (dynein light intermediate chain): null, systematic mutation set, growth inhibited by palmitoleic acid while it is unaffected by oleic acid PMID:23071506
- UBR2 (putative ubiquitin-protein ligase UBR2): null, systematic mutation set, growth inhibited by both palmitoleic acid and oleic acid PMID:23071506
- YJL211C: null, systematic mutation set, growth inhibited by both palmitoleic acid and oleic acid PMID:23071506
- PEX11 (Pex11p): null, systematic mutation set, growth inhibited by palmitoleic acid while it is unaffected by oleic acid PMID:23071506
- PHB1 (prohibitin subunit PHB1): null, systematic mutation set, growth inhibited by both palmitoleic acid and oleic acid PMID:23071506
- DJP1 (Djp1p): null, systematic mutation set, growth inhibited by both palmitoleic acid and oleic acid PMID:23071506
- RCH1 (Rch1p): null, systematic mutation set, growth inhibited by palmitoleic acid while it is unaffected by oleic acid PMID:23071506
- MZM1 (Mzm1p): null, systematic mutation set, growth inhibited by palmitoleic acid while it is unaffected by oleic acid PMID:23071506
- CWH43 (Cwh43p): null, systematic mutation set, growth inhibited by palmitoleic acid while it is unaffected by oleic acid PMID:23071506
- VPS1 (dynamin-like GTPase VPS1): null, systematic mutation set, growth inhibited by palmitoleic acid while it is unaffected by oleic acid PMID:23071506
- CBS1 (Cbs1p): null, systematic mutation set, growth inhibited by both palmitoleic acid and oleic acid PMID:23071506
- CNM67 (Cnm67p): null, systematic mutation set, growth inhibited by palmitoleic acid while it is stimulated by oleic acid PMID:23071506
- THP1 (Thp1p): null, systematic mutation set, growth inhibited by both palmitoleic acid and oleic acid PMID:23071506

Parent terms: is a resistance to chemicals: decreased
